Disease: autosomal dominant isolated macrothrombocytopenia 2
Species: Xenopus laevis
Database: Alliance of Genome Resources disease annotations
Description: A thrombocytopenia that is characterized by the finding of low platelet numbers and abnormally large platelets with irregular shapes that has material basis in heterozygous mutation in the TUBA8 gene on chromosome 22q11.
Identifier: DOID:0060995
Synonyms: Isolated Macrothrombocytopenia 2, Autosomal Dominant; MACTHC2; TUBA8-RELATED CONDITION
Parent terms: is a autosomal dominant disease; is a Isolated Macrothrombocytopenia
Evidence codes: IEA electronic annotation

Associated genes (2):
- tuba8.L (tubulin alpha 8 L homeolog): implicated via orthology, IEA based on TUBA8 (Hsa)
- tuba8.S (tubulin alpha 8 S homeolog): implicated via orthology, IEA based on TUBA8 (Hsa)
